ZNF575 (zinc finger protein 575)
Homo sapiens, ChEA3 tissue library, brain

Content: genes co-expressed with the factor in samples of this tissue

Co-expressed genes (300):
FSCN1P1, SLC35G3, COXFA4L3, FAM209A, MSH5-SAPCD1, GAS2L1, HAUS1P3, VSTM2B, C1QTNF4, MAP1LC3A, RP11-129B9.2, AC009120.8, TMEM184B, HNRNPUL2, HPCAL1, TMEM151A, BTBD2, YPEL3, SNPH, RP11-454H13.1, RPL37AP1, CEND1, TIGD6, TMEM59L, CHRM1,
KCNK7, ABHD8, PNPLA6, NHERF2, MT3, WBP2, ROM1, SHISA4, SHLD2P1, PAQR6, IGSF8, ANKRD33B, APLP1, ROGDI, MT-ND3, VAMP2, LPCAT4, RP11-295K3.1, ZBTB4, CLIP3, PIP5K1C, APBB1, KCNJ12, PCSK1N, GRINA,
ITPKA, RELL1, NBL1, ZER1, MRPL41, ATP6V0E2, SLC22A17, NR1D1, NAPA, RAB3A, ITPK1, MIR1199, TNFSF12, TUBA4A, FKBP8, APOD, DIRAS1, ARHGDIA, GIT1, CDK5R2, ENTPD6, NFIX, TUBB4A, PRRT1, SYN1,
GDI1, JPH3, LHPP, KLC2, GRK2, CLPTM1, DPP7, PTGDS, LGI3, FAIM2, RASD1, B4GAT1, CTSD, SPRYD3, ABTB1, CEP170B, ADAP1, TESK1, DMTN, TMCC2, AIFM3, MAPRE3, SIRPA, MAPK3, PLEKHB1,
PIANP, ABHD12, NFIC, ASPHD1, DGKZ, PEA15, SLC8A2, GNAO1, ADGRL1, FBXO2, TTC9B, TSC22D4, MAL, SEPTIN5, COX7A1, TLE5, KIFC2, FAM107A, NEURL1, ARHGAP23, NOMO1, AJM1, NDRG2, TOLLIP, NRGN,
PTK2B, PRDX5, CAPNS1, SOX10, NCDN, HCN2, CTXN1, CACNG3, HHATL, SUN2, CALY, BSG, JPH4, MT1M, RAB1B, ADGRB2, TOM1L2, SHISA7, CPNE5, PALM, ZNF358, ADORA1, H3P12, KCNAB2, SCAMP5,
PRKAR1B, PRKCG, SNHG28, AGAP3, RUSC2, MAP1S, CHST1, LMTK3, FBXW5, FBXL16, MLF2, BIN1, SNCB, MGLL, ALDOC, MATK, CAMK2B, GPR162, NRXN2, SLC17A7, CLSTN1, CACNB1, MAP3K10, CACNG7, TFE3,
PPP2R5B, ULK3, RUNDC3A, THRA, LHFPL4, MAG, SOX18, PNCK, ITM2C, ACO2, COPE, SELENOW, SCN1B, PSD, QDPR, PPFIA3, FAM163B, ATP6AP1, TP53INP2, KCNS1, ASPNAT, EVI5L, P4HTM, GALNT9, SYNGR1,
AGT, EEF1A2, CAMTA2, AP2M1, RPH3A, CA11, UNC5A, CIDEA, TGFBR3L, KNDC1, STX1B, DUSP26, DCTN1, KCNIP3, CRIP2, SIRT2, VSIG8, PINK1, ZMIZ2, ANKRD34A, BRSK1, MINK1, GSK3A, PADI2, IQSEC3,
RAP1GAP, VWA5B2, IQSEC2, HSPB8, CBX7, ST6GALNAC6, PRRT2, CTSF, WFS1, MT-ND2, ARHGEF25, MT-ND4L, LY6H, KCNJ9, SFXN3, NDRG1, PACSIN1, OGDHL, SCAF1, TMEM130, RHOB, PRKACA, PHYHIP, ATP6V1G2, GPRC5B,
BEGAIN, LGI4, SEMA3B, PDZD4, STMN3, DLG4, ADAM11, TMEM204, CRYAB, DNAJB2, SYNPO, FBXO44, CSRP1, MAPK8IP1, SLC25A23, ATN1, RNF208, NDRG4, HAPLN4, IRF2BP1, MAPK8IP3, IQSEC1, TNK2, RTL8C, SULT4A1,
ARF3, CLSTN3, NYAP1, GABRD, ATP13A2, PNMA8B, LMTK1, MT-ATP6, SEPTIN4, ADTRP, ARHGDIG, TPP1, KCNC3, THY1, HIGD1B, CNIH2, TPPP, DUSP8, SYT7, S100A1, NPTXR, FBXO41, SNTA1, NRSN2, CPLX1
